Organism: Homo sapiens
Source: miEAA, miRPathDB GO Molecular function mature

microRNAs (2):
hsa-miR-106b-3p, hsa-miR-2110

microRNA set: carbohydrate kinase activity
